# GOMF_PHOSPHATIDYLINOSITOL_4_PHOSPHATE_PHOSPHATASE_ACTIVITY

Organism: Mus musculus
Source: MSigDB 2026.2.Mm, GO molecular function

phosphatidylinositol-4-phosphate phosphatase activity

Members (5):
Fig4, Inpp5f, Sacm1l, Synj1, Synj2

Exact source: GO:0043812
